# motor neuron

Organism: Drosophila melanogaster
Source: FlyBase phenotype annotations (phenotypic class, or the anatomical structure affected)

A neuron that sends movement impulses to the muscle system.

Genes whose perturbation gives this phenotype (60):
- AdoR (Adenosine receptor): AdoR<1> (third instar larval stage) PMID:20371825
- alpha-Spec (alpha Spectrin): α-Spec<E2-26> PMID:10328928
- Amph (Amphiphysin): Amph<26> PMID:11711432
- Antp (Antennapedia): Antp<Ns-rvC3> (somatic clone, third instar larval stage) PMID:23536569
- beat-Ia (beaten path Ia): beat-Ia<3> PMID:8978609; beat-Ia<2> PMID:8978609
- caps (capricious): caps<C28fs> (embryonic stage 16) PMID:19270171; caps<L253fs> (embryonic stage 16) PMID:19270171
- Cdk5alpha (Cdk5 activator-like protein): Cdk5α<5D> (embryonic stage) PMID:17368005; Cdk5α<20C> (embryonic stage) PMID:17368005
- ChAT (Choline acetyltransferase): ChAT<l13> PMID:19771146
- chic (chickadee): chic<sand-1> (embryonic stage) PMID:10069335
- DCTN1-p150 (Dynactin 1, p150 subunit): DCTN1-p150<Gl-1> PMID:9369146
- dnc (dunce): Pde4<dnc-M14> (larval stage) PMID:9550153
- Dscam1 (Down syndrome cell adhesion molecule 1): Dscam1<21> (embryonic stage) PMID:39349058
- EndoA (Endophilin A): EndoA<unspecified> PMID:16546084
- Ent2 (Equilibrative nucleoside transporter 2): Ent2<P124> (third instar larval stage) PMID:20371825; Ent2<3> (third instar larval stage) PMID:20371825
- Fas2 (Fasciclin 2): Fas2<e76> (larval stage) PMID:9550153
- FIG4 (FIG4 phosphoinositide 5-phosphatase): FIG4<Δ1> (third instar larval stage) PMID:26662798
- foi (fear-of-intimacy): foi<B1-089> PMID:10328928
- fra (frazzled): fra<3> (somatic clone) PMID:19771147
- Frq1 (Frequenin 1): Frq1<hs.PP> (heat sensitive) PMID:9749705
- Frq2 (Frequenin 2): Frq2<V7> PMID:9749705
- Galphao (G protein alpha subunit o): Gαo<007> (embryonic stage) PMID:10352022
- GluRIIA (Glutamate receptor IIA): GluRIIA<PV3> (larval stage) PMID:37436892
- GluRIIB (Glutamate receptor IIB): GluRIIB<SP5> (larval stage) PMID:37436892
- Hem (HEM-protein): Hem<unspecified> PMID:10328928
- HGTX (HGTX): HGTX<UAS.cSa> PMID:19232326
- hkb (huckebein): hkb<2> PMID:8734499
- hth (homothorax): hth<Meis1-P2> (adult stage, somatic clone) PMID:23536569; hth<Meis1-P2> (somatic clone, third instar larval stage) PMID:23536569
- kub (kubel): kub<unspecified> PMID:10328928
- mid (midline): mid<D62> PMID:19451216; mid<2> PMID:19451216
- milt (milton): milt<33-853> (somatic clone, third instar larval stage) PMID:23314018
- mmy (mummy): mmy<unspecified> PMID:10328928
- moch (mochtegern): moch<unspecified> PMID:10328928
- Nmnat (Nicotinamide mononucleotide adenylyltransferase): Nmnat<Δ4790-2> (somatic clone) PMID:21596138
- Nrg (Neuroglian): Nrg<l10> (heat sensitive) PMID:10844021; Nrg<849> PMID:16401420
- para (paralytic): para<Ocd-1> (cold sensitive) PMID:18723887
- Pdk1 (Phosphoinositide-dependent kinase 1): Pdk1<33> (larval stage) PMID:21930778
- pel (perle): pel<unspecified> PMID:10328928
- pnt (pointed): pnt<unspecified> PMID:10328928
- ppk29 (pickpocket 29): ppk29<f06838> (larval stage, heat sensitive) PMID:24642409
- pros (prospero): pros<14> (embryonic stage) PMID:8287801; pros<m4> (embryonic stage 16) PMID:19270171
- Ptp52F (Protein tyrosine phosphatase 52F): Ptp52F<18.3> PMID:17560973
- pum (pumilio): pum<01688>
- rho (rhomboid): rho<unspecified> PMID:10328928
- robo1 (roundabout 1): robo1<1> (somatic clone) PMID:19771147
- S (Star): S<unspecified> PMID:10328928
- schmalspur (schmalspur): schmalspur<D1-038> PMID:10328928
- sei (seizure): sei<HP21840> (larval stage, heat sensitive) PMID:24642409
- Sema1a (Semaphorin 1a): Sema1a<k03509> (adult stage) PMID:26926907
- seq (sequoia): seq<22> PMID:11709187
- sgg (shaggy): sgg<J11> (somatic clone) PMID:26234214
- side (sidestep): side<D609> (larval stage) PMID:11301002
- sli (slit): sli<2> PMID:14651924
- spen (split ends): spen<3> (embryonic stage, germline clone) PMID:10704397; spen<poc361> (embryonic stage, germline clone) PMID:10704397
- spi (spitz): spi<unspecified> PMID:10328928
- stj (straightjacket): stj<DD106> PMID:19820706
- Syt4 (Synaptotagmin 4): Syt4<BA1> PMID:16272123
- tup (tailup): tup<isl-1> (embryonic stage) PMID:9115734
- vnd (ventral nervous system defective): vnd<6> PMID:11793359
- wg (wingless): wg<UAS.cHa> (larval stage) PMID:18341991; wg<l-12> (larval stage) PMID:18341991
- wnd (wallenda): wnd<3> (third instar larval stage, conditional) PMID:27268300

Further genes annotated to more specific terms (119):
Abl Ace Adar Adf1 ago Alh alphaCOP Ank2 Arl6IP1 arm Atg7 atl ben beta-Spec brat Ca-alpha1D Ca-alpha1T cac cas caz Cdk1 CenG1A comm Con Cph
cpx CycA CycE D DAAM Delta dock Dr Eaat1 Egfr eve ex fand Fas3 ft futsch fz Galphai gcm gsb gsb-n gui hb hiw if
IKKbeta ind insc jumu jus kay klu ko Kr kuz lbm mam Marf mas mats mir-8 mod(mdg4) N nAChRalpha7 NaPi-III Nlg1 nub numb oc orb2
Pak pdm2 per PI31 pins PolG1 PolG2 Ppt1 prd ptc pygo raw Rca1 Rel Rho1 RyR Sarm sav SCAR scat Sema2a Sh shot sim slp1
slp2 Smn Sod2 SoxN spdo Stacl stg Su(H) Svip Tak1 TER94 tey tim Tl trio tx unc-4 VAChT wts

Identifier: FBbt:00005123
Parent terms: is a efferent neuron
Child terms with annotated genes: type Ib motor neuron (62); type Is motor neuron (72); type II motor neuron (6); adult motor neuron (16); primary motor neuron (127)
